Disease: Cardiac Hypertrophy
Species: Homo sapiens
Database: DisGeNET, curated associations
UMLS: C1383860
Class: Pathologic Function

Associated genes (82):
- AOC1 (amine oxidase copper containing 1): score 0.30; CTD; 1 papers
- ADRA1B (adrenoceptor alpha 1B): score 0.30; CTD; 2 papers
- ADRA2A (adrenoceptor alpha 2A): score 0.30; CTD; 1 papers
- ADRA2C (adrenoceptor alpha 2C): score 0.30; CTD; 1 papers
- GRK2 (G protein-coupled receptor kinase 2): score 0.30; CTD; 1 papers
- AGT (angiotensinogen): score 0.30; CTD; 21 papers
- AHR (aryl hydrocarbon receptor): score 0.30; CTD; 1 papers
- AKT1 (AKT serine/threonine kinase 1): score 0.30; CTD; 1 papers
- ATP2A2 (ATPase sarcoplasmic/endoplasmic reticulum Ca2+ transporting 2): score 0.30; CTD; 1 papers
- CAV1 (caveolin 1): score 0.30; CTD; 1 papers
- CAV3 (caveolin 3): score 0.30; CTD; 1 papers
- CCND2 (cyclin D2): score 0.30; CTD; 1 papers
- CPT1B (carnitine palmitoyltransferase 1B): score 0.30; CTD; 1 papers
- NKX2-5 (NK2 homeobox 5): score 0.30; CTD; 1 papers
- CTF1 (cardiotrophin 1): score 0.30; CTD; 2 papers
- CYP1A1 (cytochrome P450 family 1 subfamily A member 1): score 0.30; CTD; 1 papers
- CYP1B1 (cytochrome P450 family 1 subfamily B member 1): score 0.30; CTD; 1 papers
- CYP2E1 (cytochrome P450 family 2 subfamily E member 1): score 0.30; CTD; 1 papers
- DMD (dystrophin): score 0.30; CTD; 1 papers
- EDN1 (endothelin 1): score 0.30; CTD; 1 papers
- FGF2 (fibroblast growth factor 2): score 0.30; CTD; 1 papers
- FHL2 (four and a half LIM domains 2): score 0.30; CTD; 1 papers
- GAS6 (growth arrest specific 6): score 0.30; CTD; 1 papers
- GATA4 (GATA binding protein 4): score 0.30; CTD; 2 papers
- GSK3B (glycogen synthase kinase 3 beta): score 0.30; CTD; 1 papers
- GSN (gelsolin): score 0.30; CTD; 1 papers
- HDAC2 (histone deacetylase 2): score 0.30; CTD; 1 papers
- HIF1A (hypoxia inducible factor 1 subunit alpha): score 0.30; CTD; 1 papers
- HMOX1 (heme oxygenase 1): score 0.30; CTD; 1 papers
- HRC (histidine rich calcium binding protein): score 0.30; CTD; 1 papers
- HTR2B (5-hydroxytryptamine receptor 2B): score 0.30; CTD; 3 papers
- IDH2 (isocitrate dehydrogenase (NADP(+)) 2): score 0.30; CTD; 1 papers
- IGF1 (insulin like growth factor 1): score 0.30; CTD; 1 papers
- IL1B (interleukin 1 beta): score 0.30; CTD; 1 papers
- IL18 (interleukin 18): score 0.30; CTD; 1 papers
- ITPR2 (inositol 1,4,5-trisphosphate receptor type 2): score 0.30; CTD; 1 papers
- LIF (LIF interleukin 6 family cytokine): score 0.30; CTD; 1 papers
- MT2A (metallothionein 2A): score 0.30; CTD; 1 papers
- MYBPC3 (myosin binding protein C3): score 0.30; CTD; 1 papers
- NOS3 (nitric oxide synthase 3): score 0.30; CTD; 4 papers
- NPPA (natriuretic peptide A): score 0.30; CTD; 6 papers
- NPPB (natriuretic peptide B): score 0.30; CTD; 4 papers
- NPR1 (natriuretic peptide receptor 1): score 0.30; CTD; 1 papers
- PIK3CG (phosphatidylinositol-4,5-bisphosphate 3-kinase catalytic subunit gamma): score 0.30; CTD; 1 papers
- PLD1 (phospholipase D1): score 0.30; CTD; 1 papers
- PLD2 (phospholipase D2): score 0.30; CTD; 1 papers
- POMC (proopiomelanocortin): score 0.30; CTD; 6 papers
- PPARA (peroxisome proliferator activated receptor alpha): score 0.30; CTD; 1 papers
- PPARD (peroxisome proliferator activated receptor delta): score 0.30; CTD; 1 papers
- PRKAA2 (protein kinase AMP-activated catalytic subunit alpha 2): score 0.30; CTD; 1 papers
- PRKCA (protein kinase C alpha): score 0.30; CTD; 1 papers
- PRKCB (protein kinase C beta): score 0.30; CTD; 1 papers
- PRKCZ (protein kinase C zeta): score 0.30; CTD; 1 papers
- REN (renin): score 0.30; CTD; 2 papers
- RRAD (RRAD, Ras related glycolysis inhibitor and calcium channel regulator): score 0.30; CTD; 1 papers
- SHC1 (SHC adaptor protein 1): score 0.30; CTD; 1 papers
- SLC2A4 (solute carrier family 2 member 4): score 0.30; CTD; 1 papers
- SOD2 (superoxide dismutase 2): score 0.30; CTD; 1 papers
- SOX4 (SRY-box transcription factor 4): score 0.30; CTD; 1 papers
- SRC (SRC proto-oncogene, non-receptor tyrosine kinase): score 0.30; CTD; 1 papers
- STAT3 (signal transducer and activator of transcription 3): score 0.30; CTD; 3 papers
- TNF (tumor necrosis factor): score 0.30; CTD; 3 papers
- TNNT2 (troponin T2, cardiac type): score 0.30; CTD; 1 papers
- TRPC1 (transient receptor potential cation channel subfamily C member 1): score 0.30; CTD; 1 papers
- UCP2 (uncoupling protein 2): score 0.30; CTD; 1 papers
- PLPP3 (phospholipid phosphatase 3): score 0.30; CTD; 1 papers
- HAND2 (heart and neural crest derivatives expressed 2): score 0.30; CTD; 1 papers
- ROCK2 (Rho associated coiled-coil containing protein kinase 2): score 0.30; CTD; 1 papers
- AKAP5 (A-kinase anchoring protein 5): score 0.30; CTD; 1 papers
- MFN2 (mitofusin 2): score 0.30; CTD; 1 papers
- GLRX3 (glutaredoxin 3): score 0.30; CTD; 1 papers
- RBCK1 (RANBP2-type and C3HC4-type zinc finger containing 1): score 0.30; CTD; 1 papers
- SIRT4 (sirtuin 4): score 0.30; CTD; 1 papers
- CABIN1 (calcineurin binding protein 1): score 0.30; CTD; 1 papers
- BAMBI (BMP and activin membrane bound inhibitor): score 0.30; CTD; 1 papers
- SIRT6 (sirtuin 6): score 0.30; CTD; 1 papers
- TBX20 (T-box transcription factor 20): score 0.30; CTD; 1 papers
- TRIM63 (tripartite motif containing 63): score 0.30; CTD; 1 papers
- MYOCD (myocardin): score 0.30; CTD; 1 papers
- FNDC5 (fibronectin type III domain containing 5): score 0.30; CTD; 1 papers
- MIR125B2 (microRNA 125b-2): score 0.30; CTD; 1 papers
- MIR21 (microRNA 21): score 0.30; CTD; 1 papers
